Organism: Danio rerio
Source: Alliance of Genome Resources disease annotations
Evidence codes: IEA electronic annotation

Associated genes (7):
- bcor (BCL6 corepressor): implicated via orthology, IEA based on BCOR (Hsa)
- il1b (interleukin 1, beta): implicated via orthology, IEA based on IL1B (Hsa)
- mhc2d8.45b1 (major histocompatibility complex class II d8.45b1): implicated via orthology, IEA based on HLA-DQB1 (Hsa)
- mhc2dab (major histocompatibility complex class II DAB gene): implicated via orthology, IEA based on HLA-DQB1 (Hsa)
- mhc2dbb (major histocompatibility complex class II DBB gene): implicated via orthology, IEA based on HLA-DQB1 (Hsa)
- mhc2dcb (major histocompatibility complex class II DCB gene): implicated via orthology, IEA based on HLA-DQB1 (Hsa)
- mhc2dgb (major histocompatibility complex class II DGB gene): implicated via orthology, IEA based on HLA-DQB1 (Hsa)

Further genes annotated to more specific terms (2):
- cmklrl2 (chemokine-like receptor 1 like 2)
- si:dkey-42l23.5 (si:dkey-42l23.5)

Disease: dental caries
A teeth hard tissue disease that is characterized by damage to a tooth that can happen when decay-causing bacteria in your mouth make acids that attack the tooth’s surface, or enamel.
Identifier: DOID:216
Synonyms: carious dentin; Dental caries extending into pulp; Dental caries of smooth surface; Dental caries pit and fissure; Dental Decay; Dental White Spot
Parent terms: is a bacterial infectious disease; is a teeth hard tissue disease; is a Tooth Demineralization
Child terms with annotated genes: dentin caries (2)
